# pituitary gland development

Organism: Sus scrofa
Source: Gene Ontology annotations
Aspect: biological process
Evidence codes: IBA biological aspect of ancestor; IEA electronic annotation

The progression of the pituitary gland over time from its initial formation until its mature state. The pituitary gland is an endocrine gland that secretes hormones that regulate many other glands.

Genes annotated directly (3):
- HESX1 (HESX homeobox 1): involved in, IBA; IEA
- PROP1 (PROP paired-like homeobox 1): involved in, IEA
- SIX3 (SIX homeobox 3): involved in, IEA

Identifier: GO:0021983
Parent terms: is a gland development; part of diencephalon development; part of endocrine system development
